# LIMD2

Organism: Homo sapiens
Source: miEAA, NPInter mature

microRNAs (60):
- hsa-miR-149-3p
- hsa-miR-199a-5p
- hsa-miR-342-3p
- hsa-miR-382-3p
- hsa-miR-767-3p
- hsa-miR-103a-2-5p
- hsa-miR-185-3p
- hsa-miR-199b-3p
- hsa-miR-148b-3p
- hsa-miR-377-3p
- hsa-miR-19a-3p
- hsa-miR-4298
- hsa-miR-146b-3p
- hsa-miR-296-3p
- hsa-miR-454-3p
- hsa-miR-19b-1-5p
- hsa-miR-4295
- hsa-miR-670-5p
- hsa-miR-15a-3p
- hsa-miR-339-5p
- hsa-miR-187-3p
- hsa-miR-4644
- hsa-miR-26a-2-3p
- hsa-miR-485-3p
- hsa-miR-212-5p
- hsa-miR-130a-3p
- hsa-miR-4306
- hsa-miR-301a-3p
- hsa-miR-200b-3p
- hsa-miR-1249-3p
- hsa-miR-301b-3p
- hsa-miR-107
- hsa-miR-130b-3p
- hsa-miR-520f-3p
- hsa-miR-152-3p
- hsa-miR-6893-3p
- hsa-miR-148a-3p
- hsa-miR-423-5p
- hsa-miR-26a-1-3p
- hsa-miR-3184-3p
- hsa-miR-199a-3p
- hsa-miR-218-1-3p
- hsa-miR-199b-5p
- hsa-miR-1184
- hsa-miR-125b-5p
- hsa-miR-361-3p
- hsa-miR-494-3p
- hsa-miR-3666
- hsa-miR-542-3p
- hsa-miR-1306-3p
- hsa-miR-4318
- hsa-miR-18a-3p
- hsa-miR-6884-5p
- hsa-miR-3123
- hsa-miR-3188
- hsa-miR-34b-3p
- hsa-miR-331-3p
- hsa-miR-449c-3p
- hsa-miR-125a-3p
- hsa-miR-146a-3p
